Organism: Homo sapiens
Source: Enrichr library DisGeNET
Set type: genes associated with a disease
Resource: https://www.disgenet.org

Genes (184):
ASRGL1, PRKN, MEN1, KDM6A, DCK, BEX2, CD38, SMARCA1, NUP98, MECOM, KDM4A, RAB6B, PICALM, HDAC1, POLD1, ARID5B, GAL, GTF2A2, SETD7, S100A6, CSF1R, MLLT1, SLC29A1, PDC, MMP1,
MAP1A, CD34, MCL1, CDC27, SCT, RABGEF1, CADM1, CD19, NCAM1, PBX3, CREB1, MIR17HG, BCL2L1, MUL1, TIMP3, MLLT11, CDK1, CD44, MDM2, FRAT2, MIR143, ESR1, PDK4, FCGR2C, MPG,
SUZ12, HOXA9, KDM4B, FLT3, FUT4, GTF2A1, MAPK8, IGF2BP3, RAD51AP1, SLC19A1, IKZF1, ITGA2B, MEIS1, TRBV20OR9-2, KDR, EBP, PDLIM7, TGFB1, CD24, KDM5A, CCND1, BRD4, GH1, ASH2L, GTF2A1L,
AFDN, LGALS4, PRDM9, SEPTIN6, AFF4, MLLT3, CDK9, KMT2C, CBFB, S100B, IGF1R, CCR7, SST, RAP2B, NPM1, WDR5, MIR150, HGF, SEPTIN2, SEPTIN11, ATM, CDKN2A, KMT2A, MME, MYC,
KMT2E, CD14, SNAP91, CBLL2, ELL, AFF1, RAP1B, MPO, CASP8, RFC1, RAP1A, RNF20, P4HTM, TOP2B, BCOR, USP7, HLF, TET1, EZH2, FRYL, KMT2B, SACM1L, ATN1, MIRLET7B, SRA1,
DOT1L, GNE, AFM, MSX2, BABAM2, ASB2, DHFR, MMP3, HOXA7, FUT1, RAD51, BCL10, RALGDS, TP53, KMT2D, BCL2, CD33, IL24, CALM3, FCGR2A, CASP3, LGALS1, HOXA@, CALM2, SET,
TNF, TERF2IP, ARF3, ITGB3, GRN, MEF2C, CDKN1B, EGLN2, BRCA1, ALL1, CALM1, ANPEP, SALL4, FLT3LG, HRX, FCGR2B, ETS2, RIMS2, TGIF1, S100A1, PSIP1, RARA, MET, SUV39H1, CDK6,
ARHGEF1, RUNX1, MLLT10, RAB1B, NCKIPSD, PROM1, BCR, MYB, MBD2

Gene list: MIXED LINEAGE LEUKEMIA
